# ZFP3 (ZFP3 zinc finger protein)

Organism: Homo sapiens
Source: DoRothEA, low-confidence levels D and E
Confidence scale: A (highest, curated) to E (lowest, predicted from motifs or co-expression)

Confidence E, positive mode of regulation (306):
MTIF2, SCYL3, KLHL9, MED18, RANBP6, PRR14L, BRPF3, METTL13, BKGD, TTC1, GPN2, VMAC, DMAC2L, OXSM, RPL7L1, CYP2R1, DNAJC16, ZNF774, TIRAP, ZNF594, TMEM209, MAP10, ZSCAN29, ZNF181, ANKEF1,
COG2, RNFT1, TIGD6, DCAF11, ZBTB24, ZBTB6, EDC3, UMPS, HOMEZ, SIPA1L3, ASB7, ZKSCAN5, EXO5, ZNF169, MRPS16, MLYCD, TFIP11, CENPBD1P, ZNF268, ZNF605, SUOX, ZIK1, WDR12, NME6, RGP1,
CMTR2, ZNF426, MED23, ACAD9, ZSWIM1, GDPGP1, ZNF200, MIOS, ELAC1, ABRAXAS2, THEM4, ZNF425, MOCS3, ZSWIM3, DDX52, LINS1, ZNF879, CTR9, VPS33A, C5orf63, PLAGL2, TACO1, STARD7, ZNF2, COQ9,
TMEM69, CSTF1, GLE1, JKAMP, VAPB, RAD17, ZNF234, SP1, FAN1, TWNK, CPT2, ZNF112, WDCP, ZC3H4, DCLRE1A, TIMM21, USP19, PCBD2, MSANTD4, IFT70B, CEPT1, ZNF33A, THUMPD3, ZNF572, KBTBD6,
ATXN7L3B, SLC38A7, ZNF45, KLHDC10, MON1B, ZNF552, RPP14, ZNF551, ZNF671, MAD2L1BP, NCBP3, PARS2, ASB8, ERCC4, KMT5B, SLC25A20, RFWD3, EXOC8, ZNF480, ZKSCAN1, SPRYD4, ZNF691, MSL2, CLK2, DNAJC28,
ZNF502, KDM4A, C5orf22, ARV1, CCDC121, QTRT2, TRUB2, WDR5B, PIGM, SNX15, ZNF623, TRMT10C, UTP25, RALGAPB, SENP8, CSTF2T, ZNF813, TIGD2, AGGF1, RAMAC, ZNF350, NUDT13, MTNAP1, POLR3B, ZNF696,
GSPT2, TRIM13, PGGT1B, MTRES1, ZNF518B, ZNF740, PIGO, SMG8, COG8, MRPL46, MRPS14, MED1, MIEF1, MRPS18C, ZNF701, AP3M1, EHHADH, FAM217B, ADO, NIF3L1, ZNF75A, ZSCAN16, ZNF780A, ZNF41, CLCN3,
ZNF585B, C6orf62, ZBTB3, ZNF561, KBTBD7, LCMT2, EDRF1, PALB2, SMCR8, TRIM32, ZKSCAN2, DARS2, LYRM2, ZKSCAN4, USP30, TYW2, FAIM, PEX11B, TRMT5, BCDIN3D, PGBD2, PIGBOS1, ZNF69, TFB2M, OSGEPL1,
TRMT61B, SYNJ2BP, HARBI1, ZNF658, SOCS6, RTL10, POLR1B, INIP, ASTE1, MRM2, MARS2, C22orf46P, SGPL1, PGBD4, FUT4, ADGRA3, ALG1, CNOT11, MED7, ZNF132, TSSK4, NDUFAF1, ZNF778, BORA, GPATCH11,
PTCD2, UTP14C, HIF1AN, SRSF6, ZNF107, ZNF3, RBM45, NMNAT1, ZNF629, PRMT6, ZNF382, FASTKD3, ZNF830, CHAMP1, ZNF772, SLC39A9, PHAX, SIKE1, MRPL35, AMER1, DNAJC11, NAT1, RPP38, ZC3HC1, SOCS7,
NIPAL3, CCNJ, ZNF416, DBR1, MCCC2, MAFF, VPS50, GTF3C4, ZSCAN20, FANCF, SFXN2, MMACHC, DCTN5, SMARCAD1, TEFM, BTRC, RIOX1, AP5S1, PDPK1, SPATA25, JRK, TAF8, ZNF776, FITM2, ZNF253,
ZNF557, ZSCAN25, CCDC142, ZBTB39, ZNF641, ZNF619, HYLS1, ZNF287, CHRNA10, AP5M1, ARID5A, DGCR8, INTS14, NAPEPLD, SLC30A6, MTERF1, LHX4, PLPP6, PDIK1L, IFT70A, NKAPD1, GTF2E1, ZNF225, TBCC, MRS2,
TMEM186, ZXDC, ZNF547, SCO1, ZNF764, KAT14
